Organism: Drosophila melanogaster
Source: FlyBase gene groups

Members (2):
- CG3638 (uncharacterized protein)
- tty

Gene group: Tweety family (TWE)
Identifier: FBgg0000560
Parent terms: subgroup of Calcium-activated chloride channel subunits (CACC)
